RAD52 (Homo sapiens): relations recorded in curated interaction databases

RAD52 interacts with ABL1 (HPRD) [PMID 12379650]; ACTB (IntAct/BioGRID) [PMID 19338310]; ALDOA (IntAct/BioGRID) [PMID 19338310]; ARF1 (IntAct) [PMID 19338310]; ARFGAP1 (BioGRID) [PMID 19338310]; ATP5PO (IntAct/BioGRID) [PMID 30021884]; AURKB (BioGRID) [PMID 29078282]; BRCA1 (IntAct/BioGRID) [PMID 29656893]; CKB (IntAct/BioGRID) [PMID 19338310]; DAZAP1 (IntAct/BioGRID) [PMID 19338310]; DCP1A (IntAct/BioGRID) [PMID 32296183]; DDA1 (BioGRID) [PMID 37689310]; DDX39A (BioGRID) [PMID 32393512]; EEF1A1 (IntAct/BioGRID) [PMID 19338310]; EEF1D (IntAct/BioGRID) [PMID 19338310]; EEF1G (IntAct/BioGRID) [PMID 19338310]; ENO1 (IntAct/BioGRID) [PMID 19338310]; ERCC1 (BioGRID/HPRD) [PMID 14734547]; ERCC2 (DIP/BioGRID/HPRD) [PMID 12372413]; ERCC3 (DIP/BioGRID/HPRD) [PMID 12372413]; ERCC4 (BioGRID/HPRD) [PMID 14734547]; ETV6 (BioGRID) [PMID 32296183]; FOXP1 (BioGRID) [PMID 32296183]; GAPDH (IntAct/BioGRID) [PMID 19338310]; GNAI1 (BioGRID) [PMID 19338310].
RAD52 interacts with HNRNPL (BioGRID) [PMID 28611215]; HSP90AA1 (BioGRID) [PMID 19338310]; HSPA1A (IntAct) [PMID 19338310]; HSPA1B (IntAct) [PMID 19338310]; HSPA4 (BioGRID) [PMID 19338310]; HSPA8 (IntAct/BioGRID) [PMID 19338310]; HSPD1 (IntAct/BioGRID) [PMID 19338310]; KPNA3 (IntAct/BioGRID) [PMID 32296183]; KPNA5 (IntAct/BioGRID) [PMID 32296183]; LDHB (IntAct/BioGRID) [PMID 19338310]; LMNA (BioGRID) [PMID 30419336]; MAP4 (BioGRID) [PMID 35271311]; MCM2 (BioGRID/HPRD) [PMID 15766559]; MCM3 (BioGRID/HPRD) [PMID 15766559]; MEOX1 (IntAct/BioGRID) [PMID 32296183]; MEOX2 (BioGRID) [PMID 32296183]; NANOG (BioGRID) [PMID 26687479]; NFYC (IntAct/BioGRID) [PMID 32296183]; PAX5 (IntAct/BioGRID) [PMID 32296183]; PFN1 (IntAct/BioGRID) [PMID 19338310]; PLK3 (IntAct/BioGRID) [PMID 32296183]; POLR2A (BioGRID) [PMID 12372413]; PPIA (IntAct/BioGRID) [PMID 19338310]; PRDX1 (IntAct/BioGRID) [PMID 19338310]; PRDX2 (IntAct/BioGRID) [PMID 19338310].
RAD52 interacts with PRDX6 (IntAct) [PMID 19338310]; RAD51 (IntAct/DIP/BioGRID/HPRD) [PMID 8550550, 9826763, 9837724, 10212258, 10448035, 12750383 and 5 more]; RDM1 (IntAct/BioGRID) [PMID 32296183]; RPA1 (IntAct/DIP/BioGRID/HPRD) [PMID 8702565, 9826763, 12077133, 12139939, 24126761, 28551686]; RPA2 (IntAct/DIP/BioGRID/HPRD) [PMID 8702565, 11081631, 12139939, 15929725, 24126761]; RPA3 (IntAct/DIP/BioGRID) [PMID 8702565, 19338310, 24126761]; RPS10 (IntAct/BioGRID) [PMID 19338310]; RPS19 (IntAct/BioGRID) [PMID 19338310]; SEC13 (IntAct/BioGRID) [PMID 19338310]; SEM1 (BioGRID) [PMID 31799622]; SUMO1 (BioGRID/HPRD) [PMID 8812453, 10666456]; TP53BP1 (IntAct/BioGRID) [PMID 29656893]; TTK (BioGRID) [PMID 29078282]; TUBA1A (BioGRID) [PMID 19338310]; TUBA1B (IntAct) [PMID 19338310]; UBE2I (DIP/BioGRID/HPRD) [PMID 8921390]; WRN (BIND/IntAct/BioGRID/HPRD) [PMID 12750383, 17118963]; YWHAE (IntAct/BioGRID) [PMID 19338310]; YWHAZ (IntAct/BioGRID) [PMID 19338310]; ZNF521 (BioGRID) [PMID 32296183].
RAD52 is in a complex with ERCC1 (CORUM) [PMID 14734547]; ERCC4 (CORUM) [PMID 14734547].